Organism: Saccharomyces cerevisiae S288C
Source: Gene Ontology annotations
Aspect: molecular function
Evidence codes: IEA electronic annotation

Genes annotated directly (3):
- RET1 (DNA-directed RNA polymerase III core subunit RET1): enables, IEA
- RPA135 (DNA-directed RNA polymerase I core subunit RPA135): enables, IEA
- RPB2 (DNA-directed RNA polymerase II core subunit RPB2): enables, IEA

GO term: ribonucleoside binding
Binding to a ribonucleoside, a compound consisting of a purine or pyrimidine nitrogenous base linked to ribose.
Identifier: GO:0032549
Parent terms: is a nucleoside binding
